Organism: Saccharomyces cerevisiae S288C
Source: Saccharomyces Genome Database phenotype annotations

Genes whose perturbation gives this phenotype (2):
- FKH1 (forkhead family transcription factor FKH1): null, classical genetics PMID:12702877
- RTF1 (RNA polymerase-associated protein): null, classical genetics PMID:12395202

Phenotype: resistance to chemicals: normal (6-azauracil)
Parent terms: is a resistance to chemicals: normal
